GPN3 (Homo sapiens): relations recorded in curated interaction databases

GPN3 interacts with ALDH3B1 (BioGRID) [PMID 33961781]; ASB6 (IntAct/BioGRID) [PMID 28514442, 33961781]; ASPM (BioGRID) [PMID 26186194, 33961781]; BHLHA15 (IntAct/BioGRID) [PMID 28514442]; BRCA1 (BioGRID) [PMID 22990118]; CD244 (BioGRID) [PMID 33961781]; CFTR (IntAct) [PMID 26618866]; CHRM3 (IntAct/BioGRID) [PMID 28514442, 33961781]; CIMAP1D (BioGRID) [PMID 33961781]; CLEC16A (BioGRID) [PMID 36538041]; COMTD1 (BioGRID) [PMID 33961781]; CRNN (IntAct/BioGRID) [PMID 26186194, 28514442, 33961781]; CRYBB1 (BioGRID) [PMID 33961781]; CUL3 (BioGRID) [PMID 35563538]; CUL5 (IntAct/BioGRID) [PMID 21145461]; CXXC4 (IntAct/BioGRID) [PMID 26496610]; DAAM1 (IntAct/BioGRID) [PMID 26186194, 28514442, 33961781]; DNAAF10 (BioGRID) [PMID 33961781]; EGLN3 (BioGRID) [PMID 26972000]; EHBP1L1 (BioGRID) [PMID 33961781]; ENTPD6 (BioGRID) [PMID 33961781]; EPHA1 (IntAct/BioGRID) [PMID 28514442]; EPHA4 (IntAct/BioGRID) [PMID 26186194, 28514442, 33961781, 35384245]; FAM168A (BioGRID) [PMID 33961781]; FAM174A (BioGRID) [PMID 33961781].
GPN3 interacts with FAS (IntAct/BioGRID) [PMID 28514442]; GPN1 (IntAct/BioGRID) [PMID 17643375, 24981860, 25241168, 26186194, 28514442, 32985767 and 1 more]; GTPBP2 (IntAct/BioGRID) [PMID 32296183]; HSCB (IntAct/BioGRID) [PMID 28380382]; HTRA2 (IntAct/BioGRID) [PMID 31617661]; IMMP1L (IntAct/BioGRID) [PMID 31617661]; IMMP2L (IntAct/BioGRID) [PMID 31617661]; LAMP3 (BioGRID) [PMID 33961781]; LMO2 (IntAct/BioGRID) [PMID 28514442, 33961781]; MAX (BIND) [PMID 12808131]; MED14 (BioGRID) [PMID 35271311]; MED17 (BioGRID) [PMID 33961781]; MED18 (IntAct/BioGRID) [PMID 28514442]; MED19 (BioGRID) [PMID 35271311]; MED26 (IntAct) [PMID 15175163]; MED31 (BioGRID) [PMID 35271311]; MED9 (IntAct/BioGRID) [PMID 15175163, 35271311]; MICU1 (IntAct/BioGRID) [PMID 28514442, 33961781]; MOSPD2 (IntAct) [PMID 29858488]; MYC (BIND) [PMID 12808131]; MYZAP (BioGRID) [PMID 24981860, 26186194, 28514442, 33961781]; NR2C2 (BioGRID) [PMID 30463901]; P2RX2 (BioGRID) [PMID 33961781]; P2RY8 (BioGRID) [PMID 33961781]; PDRG1 (BioGRID) [PMID 33961781].
GPN3 interacts with PFDN2 (BioGRID) [PMID 33961781]; PIH1D1 (IntAct/BioGRID) [PMID 26186194, 28514442, 28515276, 33961781]; POLR1A (IntAct/BioGRID) [PMID 26186194, 28514442, 33961781]; POLR1B (IntAct/BioGRID) [PMID 26186194, 28514442, 33961781]; POLR1C (IntAct/BioGRID) [PMID 26186194, 28514442, 33961781, 35271311]; POLR1D (IntAct/BioGRID) [PMID 26186194, 28514442, 33961781, 35271311]; POLR1E (IntAct/BioGRID) [PMID 26186194, 28514442, 33961781]; POLR1G (IntAct/BioGRID) [PMID 26186194, 28514442, 33961781]; POLR2A (IntAct/BioGRID) [PMID 26186194, 28514442, 33961781]; POLR2B (IntAct/BioGRID) [PMID 28514442, 33961781, 35271311]; POLR2C (IntAct/BioGRID) [PMID 26186194, 28514442, 33961781, 35271311]; POLR2D (IntAct/BioGRID) [PMID 26186194, 28514442, 33961781]; POLR2E (IntAct/BioGRID) [PMID 28514442, 33961781, 35271311]; POLR2F (IntAct/BioGRID) [PMID 26186194, 26496610, 33961781, 35271311]; POLR2G (IntAct/BioGRID) [PMID 26186194, 26496610, 28514442, 33961781]; POLR2H (BioGRID) [PMID 35271311]; POLR2I (IntAct/BioGRID) [PMID 26186194, 28514442, 35271311]; POLR2J (BioGRID) [PMID 24981860, 33961781, 35271311]; POLR2K (BioGRID) [PMID 35271311]; POLR2L (IntAct/BioGRID) [PMID 26186194, 28514442, 33961781]; POLR2M (IntAct/BioGRID) [PMID 24981860, 26186194, 28514442, 33961781]; POLR3A (IntAct/BioGRID) [PMID 26186194, 28514442, 33961781]; POLR3B (IntAct/BioGRID) [PMID 26186194, 28514442, 33961781, 35271311]; POLR3D (IntAct/BioGRID) [PMID 26186194, 28514442, 33961781, 35271311]; POLR3E (IntAct/BioGRID) [PMID 26186194, 26496610, 28514442, 33961781].
GPN3 interacts with POLR3H (IntAct/BioGRID) [PMID 26186194, 28514442, 33961781]; POLR3K (IntAct/BioGRID) [PMID 26186194, 28514442, 33961781]; PPP1CA (IntAct/BioGRID) [PMID 26186194, 28514442, 33961781]; RECQL4 (BioGRID) [PMID 29229926]; RMDN3 (BioGRID) [PMID 33961781]; RPAP2 (IntAct/BioGRID) [PMID 17643375, 24981860, 26186194, 28514442, 33961781, 35271311]; RPAP3 (BioGRID) [PMID 33961781]; RPRD1A (IntAct/BioGRID) [PMID 26186194, 28514442]; RPRD1B (IntAct/BioGRID) [PMID 26186194, 28514442, 33961781]; RPRD2 (BioGRID) [PMID 24981860]; SCN2B (IntAct/BioGRID) [PMID 26186194, 28514442, 33961781]; SIGLEC5 (IntAct/BioGRID) [PMID 28514442]; SIGLECL1 (IntAct/BioGRID) [PMID 28514442]; SLC27A4 (BioGRID) [PMID 33961781]; SLX4 (IntAct) [PMID 19596235]; SMC6 (IntAct/BioGRID) [PMID 26496610]; SPINT2 (IntAct/BioGRID) [PMID 28514442]; SPRTN (BioGRID) [PMID 33567341]; SPSB3 (BioGRID) [PMID 33961781]; SUPT6H (BioGRID) [PMID 33961781]; TAF1 (BIND) [PMID 12808131]; TGOLN2 (IntAct/BioGRID) [PMID 28514442]; UBC (BioGRID) [PMID 16196087]; URI1 (BioGRID) [PMID 27780869, 33961781]; UXT (IntAct/BioGRID) [PMID 28514442, 33961781].
GPN3 interacts with VAPB (IntAct/BioGRID) [PMID 28514442, 33961781]; VSIG1 (IntAct/BioGRID) [PMID 28514442, 33961781]; WDR48 (IntAct/BioGRID) [PMID 19615732]; WWP1 (BioGRID) [PMID 33961781]; WWP2 (BioGRID) [PMID 25071155, 31048545, 33961781]; XPO1 (BioGRID) [PMID 26673895]; YAP1 (BioGRID) [PMID 30472188]; ZFC3H1 (IntAct/BioGRID) [PMID 28514442, 33961781]; ZRANB1 (BioGRID) [PMID 35944360].